Organism: Homo sapiens
Source: miEAA, GO Annotations indirect mature

microRNAs (78):
- hsa-miR-34b-3p
- hsa-miR-4649-3p
- hsa-miR-215-5p
- hsa-miR-1307-3p
- hsa-miR-142-3p
- hsa-miR-4478
- hsa-miR-450a-5p
- hsa-miR-92b-3p
- hsa-miR-6500-3p
- hsa-miR-19a-3p
- hsa-miR-4468
- hsa-miR-323a-5p
- hsa-miR-6760-5p
- hsa-miR-17-5p
- hsa-miR-4673
- hsa-miR-6758-5p
- hsa-miR-539-5p
- hsa-miR-181a-5p
- hsa-miR-3125
- hsa-miR-876-3p
- hsa-miR-186-5p
- hsa-miR-6876-5p
- hsa-miR-1827
- hsa-miR-6134
- hsa-miR-3681-3p
- hsa-miR-127-5p
- hsa-miR-3689d
- hsa-miR-15a-5p
- hsa-miR-7160-5p
- hsa-miR-4739
- hsa-miR-26b-5p
- hsa-miR-4737
- hsa-miR-4743-5p
- hsa-miR-92a-3p
- hsa-miR-25-3p
- hsa-miR-1321
- hsa-miR-4476
- hsa-miR-665
- hsa-miR-7847-3p
- hsa-miR-32-5p
- hsa-miR-4756-5p
- hsa-miR-383-3p
- hsa-miR-6732-5p
- hsa-miR-381-5p
- hsa-miR-296-3p
- hsa-miR-19b-3p
- hsa-miR-4755-3p
- hsa-miR-4284
- hsa-miR-6501-3p
- hsa-miR-3158-5p
- hsa-miR-4768-3p
- hsa-miR-216a-3p
- hsa-miR-4645-5p
- hsa-miR-6884-5p
- hsa-miR-6880-5p
- hsa-miR-3916
- hsa-miR-2278
- hsa-miR-940
- hsa-miR-93-5p
- hsa-miR-24-3p
- hsa-miR-7977
- hsa-miR-6856-5p
- hsa-miR-5693
- hsa-miR-3162-5p
- hsa-miR-106b-5p
- hsa-miR-6851-5p
- hsa-miR-485-5p
- hsa-miR-181b-5p
- hsa-miR-3929
- hsa-miR-192-5p
- hsa-miR-5690
- hsa-miR-3622b-5p
- hsa-miR-6893-5p
- hsa-miR-3202
- hsa-miR-128-3p
- hsa-miR-6808-5p
- hsa-miR-16-5p
- hsa-miR-6859-5p

microRNA set: regulation of protein ADP-ribosylation (GO:0010835)
